Occupational Diseases
Homo sapiens, DisGeNET, curated associations

UMLS: C0028797
Class: Disease or Syndrome

Associated genes (11):
- ALB (albumin): score 0.30; CTD; 1 papers
- CYP1A1 (cytochrome P450 family 1 subfamily A member 1): score 0.30; CTD; 1 papers
- CYP2D6 (cytochrome P450 family 2 subfamily D member 6 (gene/pseudogene)): score 0.30; CTD; 1 papers
- NQO1 (NAD(P)H quinone dehydrogenase 1): score 0.30; CTD; 4 papers
- ERCC2 (ERCC excision repair 2, TFIIH core complex helicase subunit): score 0.30; CTD; 1 papers
- MPO (myeloperoxidase): score 0.30; CTD; 1 papers
- PON1 (paraoxonase 1): score 0.30; CTD; 1 papers
- TGFB1 (transforming growth factor beta 1): score 0.30; CTD; 1 papers
- TIMP2 (TIMP metallopeptidase inhibitor 2): score 0.30; CTD; 1 papers
- XRCC1 (X-ray repair cross complementing 1): score 0.30; CTD; 1 papers
- CARD8 (caspase recruitment domain family member 8): score 0.30; CTD; 1 papers
